microRNA set: NUP205
Species: Homo sapiens
Database: miEAA, NPInter mature

microRNAs (76):
- hsa-miR-3529-5p
- hsa-miR-610
- hsa-miR-16-2-3p
- hsa-miR-539-5p
- hsa-miR-1226-3p
- hsa-miR-3163
- hsa-miR-362-5p
- hsa-miR-922
- hsa-miR-943
- hsa-miR-133b
- hsa-miR-376a-3p
- hsa-miR-125b-5p
- hsa-miR-92b-3p
- hsa-miR-214-3p
- hsa-miR-500b-5p
- hsa-miR-374a-3p
- hsa-miR-877-3p
- hsa-miR-330-3p
- hsa-miR-186-3p
- hsa-miR-769-3p
- hsa-miR-548w
- hsa-miR-224-3p
- hsa-miR-522-3p
- hsa-miR-129-2-3p
- hsa-miR-374b-3p
- hsa-miR-9-3p
- hsa-miR-525-3p
- hsa-miR-367-3p
- hsa-miR-548j-5p
- hsa-miR-376b-3p
- hsa-miR-32-3p
- hsa-miR-195-3p
- hsa-miR-410-3p
- hsa-miR-133a-3p
- hsa-miR-3141
- hsa-miR-200b-5p
- hsa-miR-205-5p
- hsa-miR-514b-3p
- hsa-miR-188-3p
- hsa-miR-629-3p
- hsa-miR-92a-1-5p
- hsa-miR-135a-5p
- hsa-miR-761
- hsa-miR-940
- hsa-miR-25-3p
- hsa-miR-216b-5p
- hsa-miR-185-3p
- hsa-miR-203a-3p
- hsa-miR-7-2-3p
- hsa-miR-4291
- hsa-miR-340-3p
- hsa-miR-2113
- hsa-miR-639
- hsa-miR-548p
- hsa-miR-93-3p
- hsa-miR-3145-3p
- hsa-miR-628-3p
- hsa-miR-3133
- hsa-miR-548c-3p
- hsa-miR-221-3p
- hsa-miR-548d-3p
- hsa-miR-300
- hsa-miR-363-5p
- hsa-miR-766-3p
- hsa-miR-1911-3p
- hsa-miR-641
- hsa-miR-379-3p
- hsa-miR-3121-3p
- hsa-miR-217-5p
- hsa-miR-513a-3p
- hsa-miR-381-3p
- hsa-miR-452-3p
- hsa-miR-548h-5p
- hsa-miR-429
- hsa-miR-4307
- hsa-miR-545-3p
